Myeloid cells, Lung and lymph node
Mus musculus, singleCellBase

Subtypes: Proliferating myeloid cells
Papers: Comparative Molecular Analysis of Cancer Behavior Cultured In Vitro, In Vivo, and Ex Vivo
Tissue: Lung and lymph node

Markers, PMID 32183351 (2):
- Cd14 (CD14 antigen)
- Ptprc (protein tyrosine phosphatase receptor type C)

Markers, PMID 32183351 (3):
- Ptprc (protein tyrosine phosphatase receptor type C)
- Mki67 (antigen identified by monoclonal antibody Ki 67)
- Cd14 (CD14 antigen)
